Organism: Homo sapiens
Source: Harmonizome dataset Rummagene Transcription Factor Associations 2026
Set type: transcription factor
Association: gene-transcription factor associations from automated text-mining of biomedical literature
Measurement: association by text-mining

Genes (18):
ADD2, APOBEC3G, ARHGDIG, ATP2B2, CLCF1, FCGR2A, INHBB, KCNK17, NCAN, OPTC, RYR1, SIT1, ST6GALNAC2, SULT2A1, TAGLN, TGFA, TICAM1, VAMP5

Set: PMC11558691-tables5_bbae592.xlsx-THAP11-Genes_THAP11
Study: PMC11558691
